Phenotype: abnormal follicular B cell morphology
Species: Mus musculus
Database: Mouse Genome Informatics, Mammalian Phenotype annotations of single-gene genotypes
Description: any structural anomaly of a resting mature B cell with distinct phenotypic characteristics (CD23-positive, CD21-positive) found typically in the B cell follicle region of the spleen and lymph nodes
Identifier: MP:0008172
Synonyms: abnormal FOB cell
Parent terms: is a abnormal mature B cell morphology
Child terms with annotated genes: increased follicular B cell number (22); decreased follicular B cell number (52)

Genes whose perturbation gives this phenotype (1):
- Socs1 (suppressor of cytokine signaling 1): Socs1<tm1Wehi>/Socs1<tm1Wehi> PMID:9826711

Further genes annotated to more specific terms (72):
Dock10, Bmal1, Kdelr1, Card11, Cd5, Parp14, Apoe, Nfkb2, Map3k14, Tnfsf13b, Ikzf3, Niban3, Bcl3, Pdia6, Wipf1, Nedd9, Cr2, Spns2, Son, Micu1, Ptprc, Fas, Tle4, Bach2, Cog6,
Bcl2l11, Cd72, Aire, Nfkbia, Pgm3, Adgrg3, Tlr8, Irf8, Zbtb1, Arhgap17, Blnk, Aicda, Rras2, Sfn, Klrb1, Siglec1, Lyn, Fli1, Bmf, Igh, Mtor, Plcg2, Sik3, Tlr7, Timp2,
Duoxa2, Ptpn2, Arhgef1, Klhl6, Ighm, Atp11c, Was, Ptpn22, Mirc11, Btk, Bcl10, Ncf2, Birc3, Hax1, Tnfrsf13b, Traf3ip2, Prkcd, Cyld, Pepd, Pik3ap1, Paxx, Sppl2a
